# TNFSF11

Organism: Homo sapiens
Source: Harmonizome dataset Pathway Commons Protein-Protein Interactions
Set type: interacting protein
Association: protein-protein associations from low-throughput or high-throughput protein-protein interaction data
Measurement: association by data aggregation

tumor necrosis factor (ligand) superfamily, member 11. This gene encodes a member of the tumor necrosis factor (TNF) cytokine family which is a ligand for osteoprotegerin and functions as a key factor for osteoclast differentiation and activation. This protein was shown to be a dentritic cell survival factor and is involved in the regulation of T cell-dependent immune response. T cell activation was reported to induce expression of this gene and lead to an increase of osteoclastogenesis and bone loss. This protein was shown to activate antiapoptotic kinase AKT/PKB through a signaling complex involving SRC kinase and tumor necrosis factor receptor-associated factor (TRAF) 6, which indicated this protein may have a role in the regulation of cell apoptosis. Targeted disruption of the related gene in mice led to severe osteopetrosis and a lack of osteoclasts. The deficient mice exhibited defects in early differentiation of T and B lymphocytes, and failed to form lobulo-alveolar mammary structures during pregnancy. Two alternatively spliced transcript variants have been found. [provided by RefSeq, Jul 2008] (NCBI Entrez Gene Database, 8600)

Genes (32):
ADAM17, ADAM19, AKT1, BBS10, CEP126, DDAH2, EEF1A1, EZH2, KHDRBS1, LMO4, MAPK1, MAPK3, MAPK8, MBTPS1, MED24, MMP1, MMP3, MMP7, NFKB1, NFKBIA, PHAX, PLK1, PRXL2B, SBF1, SNRNP35,
SRC, TMOD3, TNFRSF11A, TNFRSF11B, TRAF6, TRMT2A, ZC3HC1

Link: http://www.ncbi.nlm.nih.gov/gene/8600
